STAT3 (signal transducer and activator of transcription 3)
Homo sapiens, ChEA3 tissue library, upper GI

Content: genes co-expressed with the factor in samples of this tissue

Co-expressed genes (300):
IGF2R, FOSL2, GSN, AKR1B10, C3, EPAS1, CDC42BPB, PCDH1, HLA-E, LRP1, ZBTB7B, ADAM15, IL4R, SERPINA3, GLUL, IL13RA1, SBNO2, AHNAK2, EIF4EBP2, VPS13D, ABLIM1, CTSD, GPX3, AOX1, TENT5B,
ZNF460, TAPBP, UBR4, MAPKAPK2, AHNAK, BLTP2, DUSP3, ABCC1, ABHD2, RETSAT, SQOR, LRP10, LMTK2, HUWE1, SDR16C5, SORT1, ACO2, HTT, PDZK1IP1, DOCK9, GBP2, HIPK2, ATL3, PTPRS, MAOA,
EDEM1, MGAT4B, MGAT5, C3orf36, HSPG2, AKR1C3, VMP1, RNF213, ATP11B, PKD1P5, THBD, MYO5B, CTNNA1, ACP5, DDX3X, SOWAHB, GALNT15, ACSL5, KLHL11, HIPK3, GPD1L, SCNN1A, QSOX1, GOLGA3, HIPK1,
KLF13, RP11-647O20.1, KBTBD4, KLF9, LDLR, TP53INP2, RP11-829H16.5, CYP2C18, SGPP2, ABCA1, KIF1C, MICALL1, TLN1, TMBIM1, SCARA5, ARFGEF2, LONRF1, GPX2, PIEZO1, ANXA11, AC006538.4, UNC13B, BICD2, CLTB, AMBRA1,
SLC36A1, PACSIN2, MYO1C, KMT2D, CDKN2B, ZHX3, TGM1, ACP2, RP11-169K17.2, HSPB8, NBEAL2, PLEKHM1, PCNX3, FKBP5, SGK1, MARCKSL1P1, WNK1, HCRTR1, TXNDC11, RP5-979D14.1, PNPLA6, RAB3D, DNAJC5, RP11-272L13.4, ADAM9,
MED13L, SDCBP2, SHROOM3, IL1R2, MAMDC2, SLCO2A1, RREB1, TACC1, NDST1, H4C16, ATP8A2P2, ACOX1, DDX39B, RALGAPA2, RPS6KA2, NR2C2, EEF2, EHF, EHBP1L1, LRRC8A, C11orf91, KLHDC7A, ITGB5, MAP3K6, NACC2,
TFCP2L1, TIPARP, C1orf116, H2AC16, OGDH, CMTM4, SIAE, ADCY9, GRN, SKI, TBC1D16, FEM1B, ARHGEF18, OSMR, PDCD1, ACTN4, LAMA2, MAPK6P3, LIPM, ZBTB47, TMC5, CEACAM5, SERPINB1, EPHA2, DYNC1H1,
CLCA2, NTN4, CTC1, GLTP, NOP53, H4C14, ADAMTS15, RABGGTB, UBAP2, OTOP3, SACK1G, ZFYVE9, SNX19, SLC6A6, ATP2A2, TMEM107, CLTC, KRT6B, TTC22, MYZAP, BCL7B, ITGAV, IPPK, STK40, PGD,
H1-4, H3C2, CA12, VWF, EIF4G2, KRT6C, ITPR2, ZBTB7C, DUOX1, EIF4A2, PCNX1, ZNF75A, YKT6, MPZL2, WDR1, SCAND3, PDZD8, PDXK, DOCK2, DSG3, VPS13A, PKP4, SBF1, USP9X, C6orf132,
H4C9, ST14, FHIP1A, ARHGEF37, KRT6A, ABTB2, AMOTL2, RP11-411G7.2, RIPK1, IL6ST, PKD1, LPP, SCAP, SAMHD1, UBE3C, ILRUN, RASAL1, SPTAN1, EZR, ELL2, AK3P5, PDK4, GJB2, PPP6R1, FYCO1,
ZNF106, PRUNE2, NIBAN2, CFB, RUBCN, TNXB, CRYBG1, ITPR3, GLDC, ARF1P2, TRAPPC10, SH3D19, H2AC13, CSKMT, SORBS1, LAMB2, RNF169, PSAP, TGFBR1, ME1, RELL1, PTPRF, PTPRJ, CSRP1, SUN2,
RP11-536L3.4, DNASE1L1, CPT1A, FAT2, GJB6, MACF1, NLRC5, GNL3, CERS3, PCDHGA12, HES7, GCN1, ZZEF1, PPP1R12C, BCL6, SPTLC2, KLK7, RAPGEF5, C19orf48P, BLTP3A, ITGA5, CBX7, TMPPE, TGFBR2, RP11-46I1.2
